UQCRHL (Homo sapiens): relations recorded in curated interaction databases

UQCRHL interacts with RNF40 (IntAct/BioGRID) [PMID 30021884]; ZSCAN2 (IntAct/BioGRID) [PMID 30021884].